# miR-219-5p

Organism: Mus musculus
Source: TargetScan Mouse
Method: predicted from conserved seed matches in 3' UTRs; 8mer sites are usually the strongest, then 7mer-m8 and 7mer-A1

Predicted targets whose best site is 7mer-1a (104):
1700025G04Rik, 1700102P08Rik, 5730596B20Rik, Acox1, Adam10, Arb2a, Arhgef12, Ark2c, Arl4c, Atl2, Atxn1, Cadm2, Ccna2, Cdk13, Cert1, Chmp7, Clasp1, Coro1c, Ctdspl2, Cux1, Cyp51, Dennd4b, Dmrt1, Dmxl1, Eif3j1,
Eno4, Eya3, Fam20b, Fbxl22, Fbxw2, Fbxw7, Fchsd2, Fgf7, Flrt3, Fnbp4, Glce, Gm20431, Greb1l, Hipk2, Hmga2, Hoxa1, Irx2, Klf4, Lamtor3, Lclat1, Lmo3, Lypd1, Lypla1, Mamdc2, Mapk1ip1l,
Mbnl1, Mindy2, Mob4, Mstn, Mybbp1a, Nav1, Ncoa2, Neurod2, Nfia, Npas3, Nr5a2, Nsa2, Nt5c2, Orc4, Pcmt1, Phlpp1, Phyhipl, Pikfyve, Pnrc1, Ppp2ca, Ppp4r3a, Ptprk, Rab12, Rad23b, Raph1,
Rbms1, Robo1, Rybp, Sall4, Satb1, Septin7, Sgms2, Sipa1l1, Slc16a7, Spred2, Sptbn1, Srek1, Syncrip, Tcf12, Tlk1, Tmc6, Tnpo3, Tomm6, Ube2h, Ube2v1, Ubp1, Vldlr, Washc5, Wee1, Xpot,
Zbtb20, Zbtb44, Zc3h4, Zdhhc3

Predicted targets whose best site is 7mer-m8 (133):
- 2900026A02Rik (RIKEN cDNA 2900026A02 gene)
- Abhd8 (abhydrolase domain containing 8)
- Add2 (adducin 2)
- Afap1l2 (actin filament associated protein 1-like 2)
- Aff4 (AF4/FMR2 family, member 4)
- Ago2 (argonaute RISC catalytic subunit 2)
- Akap12 (A kinase anchor protein 12)
- Ank (progressive ankylosis)
- Ankrd44 (ankyrin repeat domain 44)
- Armc8 (armadillo repeat containing 8)
- Atg14 (autophagy related 14)
- Bcorl1 (BCL6 co-repressor-like 1)
- Cacul1 (CDK2 associated, cullin domain 1)
- Cbfa2t3 (CBFA2/RUNX1 translocation partner 3)
- Cbx2 (chromobox 2)
- Ccdc28a (coiled-coil domain containing 28A)
- Ccdc92b (coiled-coil domain containing 92B)
- Cd2ap (CD2-associated protein)
- Cdh3 (cadherin 3)
- Cdh6 (cadherin 6)
- Cdyl2 (chromodomain protein, Y chromosome-like 2)
- Celf2 (CUGBP, Elav-like family member 2)
- Cep164 (centrosomal protein 164)
- Chd7 (chromodomain helicase DNA binding protein 7)
- Cnrip1 (cannabinoid receptor interacting protein 1)
- Cpeb2 (cytoplasmic polyadenylation element binding protein 2)
- Cpeb3 (cytoplasmic polyadenylation element binding protein 3)
- Csrnp3 (cysteine-serine-rich nuclear protein 3)
- Ddah1 (dimethylarginine dimethylaminohydrolase 1)
- Dmbx1 (diencephalon/mesencephalon homeobox 1)
- Efnb2 (ephrin B2)
- Emx2 (empty spiracles homeobox 2)
- Epha4 (Eph receptor A4)
- Ergic1 (endoplasmic reticulum-golgi intermediate compartment 1)
- Esr1 (estrogen receptor 1 (alpha))
- Etv5 (ets variant 5)
- Eya1 (EYA transcriptional coactivator and phosphatase 1)
- Fads2 (fatty acid desaturase 2)
- Fam91a1 (family with sequence similarity 91, member A1)
- Fbxl17 (F-box and leucine-rich repeat protein 17)
- Fbxo3 (F-box protein 3)
- Fbxo42 (F-box protein 42)
- Fgf6 (fibroblast growth factor 6)
- Fgf9 (fibroblast growth factor 9)
- Fign (fidgetin)
- Fmnl2 (formin-like 2)
- Foxk2 (forkhead box K2)
- Gba2 (glucosidase beta 2)
- Gpr26 (G protein-coupled receptor 26)
- Gsk3b (glycogen synthase kinase 3 beta)
- Gtpbp1 (GTP binding protein 1)
- Igsf10 (immunoglobulin superfamily, member 10)
- Insig1 (insulin induced gene 1)
- Kbtbd8 (kelch repeat and BTB (POZ) domain containing 8)
- Klf16 (Kruppel-like transcription factor 16)
- Klf3 (Kruppel-like transcription factor 3 (basic))
- Klf7 (Kruppel-like transcription factor 7 (ubiquitous))
- Klf9 (Kruppel-like transcription factor 9)
- Kmt2d (lysine (K)-specific methyltransferase 2D)
- Laptm4a (lysosomal-associated protein transmembrane 4A)
- Laptm5 (lysosomal-associated protein transmembrane 5)
- Larp4b (La ribonucleoprotein 4B)
- Lcor (ligand dependent nuclear receptor corepressor)
- Lgalsl (galectin like)
- Lin52 (lin-52 DREAM MuvB core complex component)
- Lpgat1 (lysophosphatidylglycerol acyltransferase 1)
- Map9 (microtubule-associated protein 9)
- Mapt (microtubule-associated protein tau)
- Megf11 (multiple EGF-like-domains 11)
- Mfng (MFNG O-fucosylpeptide 3-beta-N-acetylglucosaminyltransferase)
- Mims2 (mitochondrial inner membrane scaffold 2)
- Mms19 (MMS19 cytosolic iron-sulfur assembly component)
- Ncam2 (neural cell adhesion molecule 2)
- Ncoa1 (nuclear receptor coactivator 1)
- Ncoa5 (nuclear receptor coactivator 5)
- Nek6 (NIMA (never in mitosis gene a)-related expressed kinase 6)
- Nhlh1 (nescient helix loop helix 1)
- Nipa2 (non imprinted in Prader-Willi/Angelman syndrome 2 homolog (human))
- Nol4 (nucleolar protein 4)
- Nol4l (nucleolar protein 4-like)
- Ntng1 (netrin G1)
- Ocrl (OCRL, inositol polyphosphate-5-phosphatase)
- Pakap (paralemmin A kinase anchor protein)
- Parm1 (prostate androgen-regulated mucin-like protein 1)
- Pcdh17 (protocadherin 17)
- Pcdh19 (protocadherin 19)
- Pcdh7 (protocadherin 7)
- Phactr2 (phosphatase and actin regulator 2)
- Pi4k2a (phosphatidylinositol 4-kinase type 2 alpha)
- Pik3c2a (phosphatidylinositol-4-phosphate 3-kinase catalytic subunit type 2 alpha)
- Pip5k1c (phosphatidylinositol-4-phosphate 5-kinase, type 1 gamma)
- Pknox1 (Pbx/knotted 1 homeobox)
- Plekha8 (pleckstrin homology domain containing A8)
- Plk2 (polo like kinase 2)
- Podxl (podocalyxin-like)
- Pou2f1 (POU domain, class 2, transcription factor 1)
- Ppargc1a (peroxisome proliferative activated receptor, gamma, coactivator 1 alpha)
- Ppig (peptidyl-prolyl isomerase G (cyclophilin G))
- Ppp1r14b (protein phosphatase 1, regulatory inhibitor subunit 14B)
- Ppt1 (palmitoyl-protein thioesterase 1)
- Ptger1 (prostaglandin E receptor 1 (subtype EP1))
- Ptpru (protein tyrosine phosphatase receptor type U)
- Rapgef1 (Rap guanine nucleotide exchange factor (GEF) 1)
- Rnf6 (ring finger protein (C3H2C3 type) 6)
- Rora (RAR-related orphan receptor alpha)
- Rprd2 (regulation of nuclear pre-mRNA domain containing 2)
- Scn5a (sodium channel, voltage-gated, type V, alpha)
- Sh3d19 (SH3 domain protein D19)
- Shc1 (src homology 2 domain-containing transforming protein C1)
- Slc16a6 (solute carrier family 16 (monocarboxylic acid transporters), member 6)
- Slc24a2 (solute carrier family 24 (sodium/potassium/calcium exchanger), member 2)
- Slc30a4 (solute carrier family 30 (zinc transporter), member 4)
- Slc39a10 (solute carrier family 39 (zinc transporter), member 10)
- Snrk (SNF related kinase)
- Sobp (sine oculis binding protein)
- Sox14 (SRY (sex determining region Y)-box 14)
- T (brachyury, T-box transcription factor T)
- Tanc2 (tetratricopeptide repeat, ankyrin repeat and coiled-coil containing 2)
- Thsd7b (thrombospondin, type I, domain containing 7B)
- Tmeff2 (transmembrane protein with EGF-like and two follistatin-like domains 2)
- Tmod2 (tropomodulin 2)
- Tmtc3 (transmembrane and tetratricopeptide repeat containing 3)
- Tsc22d2 (TSC22 domain family, member 2)
- Ube2n (ubiquitin-conjugating enzyme E2N)
- Ube2z (ubiquitin-conjugating enzyme E2Z)
- Ube3a (ubiquitin protein ligase E3A)
- Uox (urate oxidase)
- Upf3b (UPF3 regulator of nonsense transcripts homolog B (yeast))
- Zbtb7c (zinc finger and BTB domain containing 7C)
- Zcchc24 (zinc finger, CCHC domain containing 24)
- Zfp697 (zinc finger protein 697)
- Zfp800 (zinc finger protein 800)
- Zfp827 (zinc finger protein 827)

Predicted targets whose best site is 8mer (149):
- Abhd13 (abhydrolase domain containing 13)
- Abhd2 (abhydrolase domain containing 2)
- Abl2 (ABL proto-oncogene 2, non-receptor tyrosine kinase)
- Agpat3 (1-acylglycerol-3-phosphate O-acyltransferase 3)
- Akap13 (A kinase anchor protein 13)
- Akap6 (A kinase anchor protein 6)
- Ankrd52 (ankyrin repeat domain 52)
- Appl2 (adaptor protein, phosphotyrosine interaction, PH domain and leucine zipper containing 2)
- Arhgap4 (Rho GTPase activating protein 4)
- Arih1 (ariadne RBR E3 ubiquitin protein ligase 1)
- Ash1l (ASH1 like histone lysine methyltransferase)
- Atf7ip2 (activating transcription factor 7 interacting protein 2)
- Bbs4 (Bardet-Biedl syndrome 4)
- Bicral (BRD4 interacting chromatin remodeling complex associated protein like)
- Btbd7 (BTB domain containing 7)
- Camk1d (calcium/calmodulin-dependent protein kinase ID)
- Cc2d1a (coiled-coil and C2 domain containing 1A)
- Ccdc177 (coiled-coil domain containing 177)
- Cep85l (centrosomal protein 85-like)
- Cgnl1 (cingulin-like 1)
- Clock (clock circadian regulator)
- Col9a1 (collagen, type IX, alpha 1)
- Crlf3 (cytokine receptor-like factor 3)
- Cxxc4 (CXXC finger 4)
- Cxxc5 (CXXC finger 5)
- D630045J12Rik (RIKEN cDNA D630045J12 gene)
- Dazap1 (DAZ associated protein 1)
- Dcaf10 (DDB1 and CUL4 associated factor 10)
- Dcbld2 (discoidin, CUB and LCCL domain containing 2)
- Dcp2 (decapping mRNA 2)
- Diaph3 (diaphanous related formin 3)
- Dnajc6 (DnaJ heat shock protein family (Hsp40) member C6)
- Dnal1 (dynein, axonemal, light chain 1)
- Dok4 (docking protein 4)
- Dph6 (diphthamine biosynthesis 6)
- Egr3 (early growth response 3)
- Elk1 (ETS transcription factor ELK1)
- Elmod2 (ELMO/CED-12 domain containing 2)
- Elovl7 (ELOVL fatty acid elongase 7)
- Erg (ETS transcription factor)
- Esr2 (estrogen receptor 2 (beta))
- Eya2 (EYA transcriptional coactivator and phosphatase 2)
- Fam110b (family with sequence similarity 110, member B)
- Fam120c (family with sequence similarity 120, member C)
- Fam199x (family with sequence similarity 199, X-linked)
- Fbxo41 (F-box protein 41)
- Flrt1 (fibronectin leucine rich transmembrane protein 1)
- Foxj3 (forkhead box J3)
- Foxp3 (forkhead box P3)
- Frmd6 (FERM domain containing 6)
- Furin (furin, paired basic amino acid cleaving enzyme)
- Fzd4 (frizzled class receptor 4)
- Fzd5 (frizzled class receptor 5)
- Gprc5b (G protein-coupled receptor, family C, group 5, member B)
- Gse1 (genetic suppressor element 1, coiled-coil protein)
- Gxylt1 (glucoside xylosyltransferase 1)
- Has3 (hyaluronan synthase 3)
- Hoxd3 (homeobox D3)
- Hps3 (HPS3, biogenesis of lysosomal organelles complex 2 subunit 1)
- Htr1a (5-hydroxytryptamine (serotonin) receptor 1A)
- Hycc2 (hyccin PI4KA lipid kinase complex subunit 2)
- Inpp5j (inositol polyphosphate 5-phosphatase J)
- Isl1 (ISL1 transcription factor, LIM/homeodomain)
- Kcna4 (potassium voltage-gated channel, shaker-related subfamily, member 4)
- Kcnh8 (potassium voltage-gated channel, subfamily H (eag-related), member 8)
- Kcnj2 (potassium inwardly-rectifying channel, subfamily J, member 2)
- Kcnq3 (potassium voltage-gated channel, subfamily Q, member 3)
- Klb (klotho beta)
- Klhl11 (kelch-like 11)
- Krt222 (keratin 222)
- Lhx4 (LIM homeobox protein 4)
- Lpp (LIM domain containing preferred translocation partner in lipoma)
- Lrrc8a (leucine rich repeat containing 8A VRAC subunit A)
- Mecom (MDS1 and EVI1 complex locus)
- Mef2d (myocyte enhancer factor 2D)
- Mier3 (MIER family member 3)
- Mknk2 (MAP kinase-interacting serine/threonine kinase 2)
- Mrtfa (myocardin related transcription factor A)
- Nhsl3 (NHS like 3)
- Nipal2 (NIPA-like domain containing 2)
- Nmt1 (N-myristoyltransferase 1)
- Nr2c2 (nuclear receptor subfamily 2, group C, member 2)
- Otx2 (orthodenticle homeobox 2)
- P4ha1 (procollagen-proline, 2-oxoglutarate 4-dioxygenase (proline 4-hydroxylase), alpha 1 polypeptide)
- Pde4d (phosphodiesterase 4D, cAMP specific)
- Pdgfra (platelet derived growth factor receptor, alpha polypeptide)
- Phf19 (PHD finger protein 19)
- Pigg (phosphatidylinositol glycan anchor biosynthesis, class G)
- Pigr (polymeric immunoglobulin receptor)
- Pitpna (phosphatidylinositol transfer protein, alpha)
- Pitpnm2 (phosphatidylinositol transfer protein, membrane-associated 2)
- Pkig (protein kinase inhibitor, gamma)
- Plxnc1 (plexin C1)
- Prdm16 (PR domain containing 16)
- Prg4 (proteoglycan 4 (megakaryocyte stimulating factor, articular superficial zone protein))
- Prkci (protein kinase C, iota)
- Rab35 (RAB35, member RAS oncogene family)
- Rassf3 (Ras association (RalGDS/AF-6) domain family member 3)
- Rbm24 (RNA binding motif protein 24)
- Rbms3 (RNA binding motif, single stranded interacting protein)
- Rbpms (RNA binding protein gene with multiple splicing)
- Reck (reversion-inducing-cysteine-rich protein with kazal motifs)
- Reps2 (RALBP1 associated Eps domain containing protein 2)
- Rest (RE1-silencing transcription factor)
- Rims1 (regulating synaptic membrane exocytosis 1)
- Rnf150 (ring finger protein 150)
- Rnf152 (ring finger protein 152)
- Ror1 (receptor tyrosine kinase-like orphan receptor 1)
- Rorb (RAR-related orphan receptor beta)
- Rtl9 (retrotransposon Gag like 9)
- S100pbp (S100P binding protein)
- Sav1 (salvador family WW domain containing 1)
- Scai (suppressor of cancer cell invasion)
- Scarb2 (scavenger receptor class B, member 2)
- Sdk1 (sidekick cell adhesion molecule 1)
- Sema4g (sema domain, immunoglobulin domain (Ig), transmembrane domain (TM) and short cytoplasmic domain, (semaphorin) 4G)
- Sfmbt1 (Scm-like with four mbt domains 1)
- Six1 (sine oculis-related homeobox 1)
- Skida1 (SKI/DACH domain containing 1)
- Slc31a1 (solute carrier family 31, member 1)
- Slc35e1 (solute carrier family 35, member E1)
- Slc41a1 (solute carrier family 41, member 1)
- Slk (STE20-like kinase)
- Smad4 (SMAD family member 4)
- Sox5 (SRY (sex determining region Y)-box 5)
- Sox6 (SRY (sex determining region Y)-box 6)
- Sp4 (trans-acting transcription factor 4)
- Strbp (spermatid perinuclear RNA binding protein)
- Syt5 (synaptotagmin V)
- Tacc1 (transforming, acidic coiled-coil containing protein 1)
- Tcaf1 (TRPM8 channel-associated factor 1)
- Tenm2 (teneurin transmembrane protein 2)
- Tgfbr2 (transforming growth factor, beta receptor II)
- Thrb (thyroid hormone receptor beta)
- Tmem229a (transmembrane protein 229A)
- Tmem98 (transmembrane protein 98)
- Tnfsf18 (tumor necrosis factor (ligand) superfamily, member 18)
- Tpcn1 (two pore channel 1)
- Trhde (TRH-degrading enzyme)
- Trnp1 (TMF1-regulated nuclear protein 1)
- Ttbk1 (tau tubulin kinase 1)
- Ubash3b (ubiquitin associated and SH3 domain containing, B)
- Ubr1 (ubiquitin protein ligase E3 component n-recognin 1)
- Xpr1 (xenotropic and polytropic retrovirus receptor 1)
- Zbtb18 (zinc finger and BTB domain containing 18)
- Zeb2 (zinc finger E-box binding homeobox 2)
- Zfp148 (zinc finger protein 148)
- Zfp609 (zinc finger protein 609)
- Zfp704 (zinc finger protein 704)
